GO term: hedgehog receptor activity
Species: Sus scrofa
Database: Gene Ontology annotations
Description: Combining with a member of the hedgehog protein family and transmitting the signal across the membrane to initiate a change in cell activity.
Identifier: GO:0008158
Synonyms: patched activity
Parent terms: is a transmembrane signaling receptor activity
Aspect: molecular function
Evidence codes: IBA biological aspect of ancestor; IEA electronic annotation

Genes annotated directly (3):
- B9D1 (B9 domain containing 1): enables, IEA
- PTCH1 (patched 1): enables, IEA
- PTCH2 (patched 2): enables, IEA; IBA
